# abnormal response of heart to induced stress

Organism: Mus musculus
Source: Mouse Genome Informatics, Mammalian Phenotype annotations of single-gene genotypes

change in the physiological response of the heart to induced stress such as cardiac hypertrophy due to mechanical pressure overload from aortic banding

Genes whose perturbation gives this phenotype (22):
- Akap13 (A kinase anchor protein 13): Akap13<Gt(CSJ306)Byg>/Akap13<Gt(CSJ306)Byg> PMID:23658642
- Asph (aspartate-beta-hydroxylase): Asph<tm1Egk>/Asph<tm1Egk> PMID:17224479
- Bnip3 (BCL2/adenovirus E1B interacting protein 3): Bnip3<tm1Gwd>/Bnip3<tm1Gwd> PMID:17909626
- Calm1 (calmodulin 1): Calm1<em1Allg>/Calm1<+> PMID:37589122
- Egln1 (egl-9 family hypoxia-inducible factor 1): Egln1<Gt(RRG405)Byg>/Egln1<Gt(RRG405)Byg> PMID:20185832
- Esr1 (estrogen receptor 1 (alpha)): Esr1<tm1Ksk>/Esr1<tm1Ksk> PMID:10775144
- Esr2 (estrogen receptor 2 (beta)): Esr2<tm1Unc>/Esr2<tm1Unc> PMID:15698835
- Foxe3 (forkhead box E3): Foxe3<tm1Mjam>/Foxe3<tm1Mjam> PMID:26854927
- Gata4 (GATA binding protein 4): Gata4<tm1.1Jmol>/Gata4<tm1.1Jmol> PMID:21746915
- Itgb1bp2 (integrin beta 1 binding protein 2): Itgb1bp2<tm1Tron>/Itgb1bp2<tm1Tron> PMID:12496958; Itgb1bp2<tm1Tron>/Y PMID:12496958
- Mlip (muscular LMNA-interacting protein): Mlip<tm1.1(cre)Dzw>/Mlip<tm1.1(cre)Dzw> PMID:26436652
- Nos1 (nitric oxide synthase 1, neuronal): Nos1<tm1Plh>/Nos1<tm1Plh> PMID:10652188
- Olr1 (oxidized low density lipoprotein (lectin-like) receptor 1): Olr1<tm1Meht>/Olr1<tm1Meht> PMID:18022184
- Pla2g10 (phospholipase A2, group X): Pla2g10<tm1Kiku>/Pla2g10<tm1Kiku> PMID:18506007
- Popdc1 (popeye domain cAMP effector 1): Popdc1<tm1Tbd>/Popdc1<tm1Tbd> PMID:22354168
- Popdc2 (popeye domain containing 2): Popdc2<tm1Tbd>/Popdc2<tm1Tbd> PMID:22354168
- Ptgs1 (prostaglandin-endoperoxide synthase 1): Ptgs1<tm1Unc>/Ptgs1<tm1Unc> PMID:11705824
- Ptgs2 (prostaglandin-endoperoxide synthase 2): Ptgs2<tm1Unc>/Ptgs2<tm1Unc> PMID:11705824
- Ryr2 (ryanodine receptor 2, cardiac): Ryr2<tm1.1Wex>/Ryr2<tm1.1Wex> PMID:19603549; Ryr2<tm1Slh>/Ryr2<+> PMID:19603549
- Sfrp2 (secreted frizzled-related protein 2): Sfrp2<tm1Sato>/Sfrp2<tm1Sato> PMID:19079247
- Trpv1 (transient receptor potential cation channel, subfamily V, member 1): Trpv1<tm1Jul>/Trpv1<tm1Jul> PMID:16314376
- Txnip (thioredoxin interacting protein): Txnip<tm1.1Rlee>/Txnip<tm1.1Rlee> PMID:17916779

Further genes annotated to more specific terms (88):
- 2500002B13Rik (RIKEN cDNA 2500002B13 gene)
- Abcb10 (ATP-binding cassette, sub-family B member 10)
- Acp1 (acid phosphatase 1, soluble)
- Adamtsl3 (ADAMTS-like 3)
- Agtr2 (angiotensin II receptor, type 2)
- Ank2 (ankyrin 2, brain)
- Apln (apelin)
- Atp2a2 (ATPase, Ca++ transporting, cardiac muscle, slow twitch 2)
- Atp5if1 (ATP synthase inhibitory factor subunit 1)
- Bub1b (BUB1B, mitotic checkpoint serine/threonine kinase)
- Camk2d (calcium/calmodulin-dependent protein kinase II, delta)
- Camta2 (calmodulin binding transcription activator 2)
- Cand1 (cullin associated and neddylation disassociated 1)
- Casq2 (calsequestrin 2)
- Cavin4 (caveolae associated 4)
- Ccdc51 (coiled-coil domain containing 51)
- Cdk5rap1 (CDK5 regulatory subunit associated protein 1)
- Chaer1 (cardiac hypertrophy associated epigenetic regulator 1)
- Chapir (cardiac-hypertrophy-associated piRNA)
- Cmtm3 (CKLF-like MARVEL transmembrane domain containing 3)
- Cpxm2 (carboxypeptidase X, M14 family member 2)
- Creg1 (cellular repressor of E1A-stimulated genes 1)
- Csrp3 (cysteine and glycine-rich protein 3)
- Dffb (DNA fragmentation factor, beta subunit)
- Dsp (desmoplakin)
- Dusp14 (dual specificity phosphatase 14)
- Dusp6 (dual specificity phosphatase 6)
- Dusp8 (dual specificity phosphatase 8)
- Dyrk1b (dual-specificity tyrosine phosphorylation regulated kinase 1b)
- Ednrb (endothelin receptor type B)
- Emd (emerin)
- Fam13b (family with sequence similarity 13, member B)
- Fhl1 (four and a half LIM domains 1)
- Flt1 (FMS-like tyrosine kinase 1)
- Glrx3 (glutaredoxin 3)
- Gpr22 (G protein-coupled receptor 22)
- Grk5 (G protein-coupled receptor kinase 5)
- Hint1 (histidine triad nucleotide binding protein 1)
- Hrc (histidine rich calcium binding protein)
- Inpp5f (inositol polyphosphate-5-phosphatase F)
- Itgb3 (integrin beta 3)
- Jund (jun D proto-oncogene, AP-1 transcription factor subunit)
- Klf15 (Kruppel-like transcription factor 15)
- Klf5 (Kruppel-like transcription factor 5)
- Ldb3 (LIM domain binding 3)
- Lrrc25 (leucine rich repeat containing 25)
- Maoa (monoamine oxidase A)
- Map3k1 (mitogen-activated protein kinase kinase kinase 1)
- Map3k2 (mitogen-activated protein kinase kinase kinase 2)
- Map3k5 (mitogen-activated protein kinase kinase kinase 5)
- Mapk8 (mitogen-activated protein kinase 8)
- Mecp2 (methyl CpG binding protein 2)
- Mir22 (microRNA 22)
- Mtg1 (mitochondrial ribosome-associated GTPase 1)
- Mybpc3 (myosin binding protein C, cardiac)
- Myl2 (myosin, light polypeptide 2, regulatory, cardiac, slow)
- Mylk3 (myosin light chain kinase 3)
- Myoz2 (myozenin 2)
- Nebl (nebulette)
- Nek6 (NIMA (never in mitosis gene a)-related expressed kinase 6)
- Nfatc3 (nuclear factor of activated T cells, cytoplasmic, calcineurin dependent 3)
- Nox4 (NADPH oxidase 4)
- Obscn (obscurin, cytoskeletal calmodulin and titin-interacting RhoGEF)
- Pde9a (phosphodiesterase 9A)
- Pla2g4a (phospholipase A2, group IVA (cytosolic, calcium-dependent))
- Plau (plasminogen activator, urokinase)
- Plce1 (phospholipase C, epsilon 1)
- Plin5 (perilipin 5)
- Ppargc1a (peroxisome proliferative activated receptor, gamma, coactivator 1 alpha)
- Ppp3cb (protein phosphatase 3, catalytic subunit, beta isoform)
- Prkca (protein kinase C, alpha)
- Raf1 (Raf1 proto-oncogene, serine/threonine kinase)
- Rassf1 (Ras association (RalGDS/AF-6) domain family member 1)
- Rcan1 (regulator of calcineurin 1)
- Rps6ka2 (ribosomal protein S6 kinase A2)
- Slc9a1 (solute carrier family 9 (sodium/hydrogen exchanger), member 1)
- Sod3 (superoxide dismutase 3, extracellular)
- Stk11ip (serine/threonine kinase 11 interacting protein)
- Tbc1d25 (TBC1 domain family, member 25)
- Tcap (titin-cap)
- Tcf25 (transcription factor 25 (basic helix-loop-helix))
- Thbs4 (thrombospondin 4)
- Timm50 (translocase of inner mitochondrial membrane 50)
- Timp3 (tissue inhibitor of metalloproteinase 3)
- Tlr4 (toll-like receptor 4)
- Trim10 (tripartite motif-containing 10)
- Trpm2 (transient receptor potential cation channel, subfamily M, member 2)
- Txndc5 (thioredoxin domain containing 5)

Identifier: MP:0004484
Synonyms: altered response of heart to induced stress
Parent terms: is a abnormal cardiovascular system physiology; is a abnormal response to injury
Child terms with annotated genes: increased response of heart to induced stress (55); decreased response of heart to induced stress (39)
